Organism: Homo sapiens
Source: DisGeNET, all sources
Class: Disease or Syndrome

Score below 0.1, mostly text-mined (72):
- MTHFR (methylenetetrahydrofolate reductase)
- F2 (coagulation factor II, thrombin)
- F5 (coagulation factor V)
- IL6 (interleukin 6)
- GSTM1 (glutathione S-transferase mu 1)
- HLA-DRB1 (major histocompatibility complex, class II, DR beta 1)
- ICAM1 (intercellular adhesion molecule 1)
- IL1B (interleukin 1 beta)
- MTR (5-methyltetrahydrofolate-homocysteine methyltransferase)
- NOS3 (nitric oxide synthase 3)
- TNF (tumor necrosis factor)
- PDE5A (phosphodiesterase 5A)
- RBM45 (RNA binding motif protein 45)
- AGT (angiotensinogen)
- APOE (apolipoprotein E)
- AQP4 (aquaporin 4)
- AQP5 (aquaporin 5)
- SERPINC1 (serpin family C member 1)
- C3 (complement C3)
- CAT (catalase)
- CAV1 (caveolin 1)
- CD14 (CD14 molecule)
- COX8A (cytochrome c oxidase subunit 8A)
- CYP1A1 (cytochrome P450 family 1 subfamily A member 1)
- DUSP1 (dual specificity phosphatase 1)
- EDN1 (endothelin 1)
- ESR1 (estrogen receptor 1)
- GJB2 (gap junction protein beta 2)
- GLS (glutaminase)
- GPX1 (glutathione peroxidase 1)
- GPX3 (glutathione peroxidase 3)
- GSTT1 (glutathione S-transferase theta 1)
- HDAC2 (histone deacetylase 2)
- CFH (complement factor H)
- HLA-A (major histocompatibility complex, class I, A)
- HLA-B (major histocompatibility complex, class I, B)
- HSPA4 (heat shock protein family A (Hsp70) member 4)
- IGF1 (insulin like growth factor 1)
- IL1A (interleukin 1 alpha)
- IL10 (interleukin 10)
- LTA (lymphotoxin alpha)
- MIF (macrophage migration inhibitory factor)
- MTNR1B (melatonin receptor 1B)
- MTRR (5-methyltetrahydrofolate-homocysteine methyltransferase reductase)
- NFKB2 (nuclear factor kappa B subunit 2)
- NT5E (5'-nucleotidase ecto)
- PDE4D (phosphodiesterase 4D)
- PON1 (paraoxonase 1)
- PON2 (paraoxonase 2)
- PRKCH (protein kinase C eta)
- PTX3 (pentraxin 3)
- SELE (selectin E)
- SOD1 (superoxide dismutase 1)
- SOD2 (superoxide dismutase 2)
- TLR2 (toll like receptor 2)
- TNFRSF1B (TNF receptor superfamily member 1B)
- VCAM1 (vascular cell adhesion molecule 1)
- VDR (vitamin D receptor)
- VEGFA (vascular endothelial growth factor A)
- VEGFC (vascular endothelial growth factor C)
- CLOCK (clock circadian regulator)
- MVP (major vault protein)
- ESM1 (endothelial cell specific molecule 1)
- SIN3A (SIN3 transcription regulator family member A)
- HPGDS (hematopoietic prostaglandin D synthase)
- MARCHF1 (membrane associated ring-CH-type finger 1)
- GRHL2 (grainyhead like transcription factor 2)
- FCRL3 (Fc receptor like 3)
- SLCO6A1 (solute carrier organic anion transporter family member 6A1)
- GSTK1 (glutathione S-transferase kappa 1)
- SLC26A5 (solute carrier family 26 member 5)
- MIR34A (microRNA 34a)

Disease: Sudden sensorineural hearing loss
UMLS: C4275242
